Organism: Mus musculus
Source: Enrichr library SILAC Phosphoproteomics
Set type: proteins whose phosphorylation changes after a perturbation
Resource: http://amp.pharm.mssm.edu/lib/keacommandline.jsp

Genes (55):
Nectin2 Inppl1 Rin1 Tnk2 Dennd2b Fgfr1 Lpp Plcg1 Peak1 Erbb2 Tgfb1i1 Epn2 Ankrd13a Pdgfrb Eps15 Shc1 Ctnnd1 Kirrel1 Cttn Arhgap5 Sh3pxd2a Tns1 Hck Spry1 Stam2
Ddr2 Ephb3 Arhgap12 Gab2 Pard3 Dok1 Itsn2 Pik3ca Fyn Vav3 Arhgap35 Zdhhc8 Gja1 Epha4 Adgrl2 Fer Dab2 Git2 Pxn Spred2 Stat5b Pik3r2 Mapk14 Garem1 Anks1
Cyld Tjp1 Nedd9 Egfr Cbl

Gene set: up EGF PTP1B KO vs wt MEF (Mouse) [18515860]
Study: PMID:18515860
